# micromelia

Organism: Mus musculus
Source: Mouse Genome Informatics, Mammalian Phenotype annotations of single-gene genotypes

disproportionately short or small limbs

Genes whose perturbation gives this phenotype (7):
- Col11a1 (collagen, type XI, alpha 1): Col11a1<cho>/Col11a1<cho> PMID:4100752
- Col2a1 (collagen, type II, alpha 1): Col2a1<Rgsc856>/Col2a1<+> PMID:21538020
- Cyp51 (cytochrome P450, family 51): Cyp51<tm1.1Bfro>/Cyp51<tm1.1Bfro> PMID:21705796
- Gdf5 (growth differentiation factor 5): Gdf5<Bp-5J>/Gdf5<+>; Gdf5<bp-6J>/Gdf5<bp-6J>
- Gena346: Gena346/Gena346<+>
- Npr2 (natriuretic peptide receptor 2): Npr2<cn-3J>/Npr2<cn-3J>
- Nubp2 (nucleotide binding protein 2): Nubp2<dor>/Nubp2<dor> PMID:31733190

Identifier: MP:0008736
Synonyms: nanomelia
Parent terms: is a short limbs
